ZNF17 (zinc finger protein 17)
Homo sapiens, ChEA3 tissue library, upper GI

Content: genes co-expressed with the factor in samples of this tissue

Co-expressed genes (300):
RP11-471L13.3, KATNAL2, CXorf58, RP11-295P9.2, HSPD1P11, YES1P1, AC073264.10, RPL5P5, RBP4, SLC9B1, RP11-374M1.9, RP11-667M19.1, DCP1B, RP11-252I14.1, NADK2, NFRKB, TCAP, HAS3, HMGN1P38, AC005094.2, ACAP2, RPSAP6, CHRNA6, PBX4, RPL37AP8,
UGT3A1, GPR141, SUN3, RPL21P104, RPS4XP15, OVOL2, RP4-583P15.14, PRR13P2, SCN5A, PIGX, BTN2A2, CTAGE8, RPL21P5, ZDHHC11, RP11-745A24.2, EDARADD, C12orf56, ANO9, BRCA1, H2AC8, GTF3C2, RP11-1319K7.1, RP11-195E2.2, FAM124B, DRG2,
RP11-445P17.5, CC2D2B, TAB2, LIME1, WBP2NL, NPAS2, RP11-226E21.4, RPS10P2, SPDYE1, PTPRZ1, EPB41L2, ALG11, TAF9B, FXYD6-FXYD2, TMEM223, RPLP1P13, EXOC8, NUP54, RPL24P8, ARMC2, CSNK1G2, DMRTA2, DIPK1C, FAAH, HPS4,
ZNF491, APBB3, LYARP1, STARD5, H2BC7, RP11-182J1.14, TOP3BP1, ARHGEF19, GTF2H4, LTO1, FGD3, ZNF587P1, SLC16A6, RIBC1, DMGDH, NQO2, R3HDML, C2CD4A, ANKRD20A1, GJA1, NHS, RP11-118F2.2, TBXAS1, E2F3P2, KDM6A,
TRMT1, ZNF333, SERINC5, CYSLTR2, GSTM1, RAD9B, D2HGDH, AC002366.3, NUDT17, REDIC1, ERICH1, MCOLN1, TMIGD2, SUGP1, STRC, LDLRAP1, SCNN1G, UBBP1, SLC2A5, GYG2, ELOVL6, NFYC, TUBG1, HMGN2P46, ANKRD13A,
ARSF, AGO4, SEPTIN14, PAXBP1, HNRNPA3P9, CA6, SMCO1, ANKRD20A19P, SH2D6, CNTNAP3B, BFAR, MIOX, ZNF610, RP3-461F17.3, PON3, SIGLEC8, ZNF669, IFT88, HIF1AN, PDE6C, KCNK12, NUP133, OTOGL, RP11-261C10.7, IMPA1,
HSBP1L1, PHETA2, ACR, RP11-139K1.2, PABPC1P11, SATB2, GARNL3, FBXW4, RPL12P2, MPZ, RP5-961K14.2, RP11-159J3.1, ZNF584, GHR, SLC25A42, ERI1, UVRAG, SLC4A3, HOMER2, FAM86B1, KCNJ13, RPL27AP, TJAP1, PIGL, RP11-234A1.1,
RP11-820K3.3, ZNF197, EEFSEC, RNF185, AGBL1, HEXD, RPSA2, RBM45, RP11-727A23.1, RP1-296G17.3, EXOSC7, UNC50, RP11-730A19.5, PCGF3, SKAP2, RP11-359H3.1, FGFBP3, OR7E104P, DBIL5P, CDH18, PILRA, RP11-228M15.1, MED9, M1AP, RP11-624J6.2,
ITGB3BP, SIMC1, RP11-613M5.2, RP11-759F5.1, USE1, TMC7, TBC1D3I, AHI1, BET1, FXYD2, CCDC183, PCDHB14, C6orf141, UPF3AP3, XXBAC-BCX105G6.12, CEACAM22P, TM7SF3, THRSP, RANBP6, RP11-1109M24.7, TBCE, RP11-163G10.4, RP11-353N4.5, ST13P21, CEP57L1,
DNM1P34, CALY, ARMC12, PPP1R2P4, RP11-697H10.1, RP1L1, ZSCAN10, CTD-2213F21.1, RP11-1023L17.1, RP11-927P21.5, RP11-466F5.6, RP3-393E18.1, RPS2P4, BRD10, SEC16B, C2orf76, RP11-347C12.1, RLBP1, ELP6, CCDC158, EIF2AK2, CTD-3214H19.4, SLC7A14, RP4-756H11.5, GCFC2,
NAA40, ZNF492, FTH1P7, SETD5, RBM5, OTUB1, DPY19L2, RP11-176H8.1, SLC39A13, PM20D2, TMCO6, GAGE1, SPATA31A7, FBXO6, RP11-589M4.4, ZNF766, SLC39A6, ACSM3, CTD-2651B20.5, AOX2P, RBM39, ZRANB2, PRR13, TRPV3, PPFIBP1,
RNPS1, CLHC1, SMG1P5, SRP54, RBL1, TSPYL4, WDR90, PTPDC1, ART4, OGDH, OR5AO1P, INTS8, ACTR3BP3, LRP5L, SMG1P2, SMIM1, PYCR1, ABHD17AP5, PDC, RNF135, MORF4L2, FLG2, ST13P11, SNAPIN, FANCG
